regulation of cyclin-dependent protein serine/threonine kinase activity (GO:0000079)
Mus musculus, miEAA, GO Annotations indirect mature

microRNAs (107):
mmu-miR-152-3p, mmu-miR-691, mmu-miR-329-3p, mmu-miR-324-3p, mmu-miR-466d-3p, mmu-miR-145a-5p, mmu-miR-449a-5p, mmu-miR-466a-3p, mmu-miR-297b-3p, mmu-miR-124-3p, mmu-miR-615-5p, mmu-miR-30c-5p, mmu-miR-3064-5p, mmu-miR-125b-2-3p, mmu-miR-15a-5p, mmu-miR-669f-3p, mmu-miR-466e-5p, mmu-miR-292a-5p, mmu-miR-466m-3p, mmu-miR-3470b, mmu-miR-362-5p, mmu-miR-466a-5p, mmu-miR-208b-3p, mmu-miR-466k, mmu-miR-1960,
mmu-miR-3082-5p, mmu-miR-540-3p, mmu-miR-16-5p, mmu-miR-338-3p, mmu-miR-335-3p, mmu-miR-10a-5p, mmu-miR-181a-5p, mmu-miR-466o-3p, mmu-miR-706, mmu-miR-1897-5p, mmu-miR-709, mmu-miR-342-3p, mmu-miR-294-3p, mmu-miR-30a-5p, mmu-miR-466i-5p, mmu-let-7b-5p, mmu-miR-9-5p, mmu-miR-298-5p, mmu-miR-302a-3p, mmu-miR-539-3p, mmu-miR-148a-3p, mmu-miR-222-3p, mmu-miR-362-3p, mmu-miR-291a-3p, mmu-miR-5113,
mmu-miR-212-5p, mmu-miR-466l-5p, mmu-miR-133a-3p, mmu-miR-466p-5p, mmu-miR-5135, mmu-miR-466p-3p, mmu-miR-499-5p, mmu-miR-155-5p, mmu-miR-30e-5p, mmu-miR-381-3p, mmu-miR-223-3p, mmu-miR-339-5p, mmu-miR-503-5p, mmu-miR-34a-5p, mmu-miR-466d-5p, mmu-miR-148b-3p, mmu-miR-466c-3p, mmu-miR-295-3p, mmu-miR-5110, mmu-miR-3057-3p, mmu-miR-302d-3p, mmu-miR-377-3p, mmu-miR-497a-5p, mmu-miR-26a-5p, mmu-miR-10b-5p,
mmu-miR-759, mmu-miR-703, mmu-miR-291b-3p, mmu-miR-122-5p, mmu-miR-208a-3p, mmu-miR-129-1-3p, mmu-miR-758-3p, mmu-miR-186-5p, mmu-miR-1187, mmu-miR-3103-3p, mmu-miR-139-5p, mmu-miR-129-5p, mmu-miR-467g, mmu-miR-466n-3p, mmu-miR-221-3p, mmu-miR-195a-5p, mmu-miR-1192, mmu-miR-692, mmu-miR-466e-3p, mmu-miR-3071-5p, mmu-miR-3085-3p, mmu-miR-466b-3p, mmu-miR-541-5p, mmu-miR-188-3p, mmu-miR-129-2-3p,
mmu-miR-3064-3p, mmu-miR-201-5p, mmu-miR-669m-3p, mmu-miR-290a-5p, mmu-miR-1b-5p, mmu-miR-199a-5p, mmu-miR-495-3p
